EFEMP1 (Homo sapiens): relations recorded in curated interaction databases

EFEMP1 interacts with ANAPC11 (IntAct/BioGRID) [PMID 32296183]; ANG (IntAct) [PMID 28777577]; ANXA2 (BioGRID) [PMID 27777122]; ANXA3 (BioGRID) [PMID 27777122]; ANXA5 (BioGRID) [PMID 27777122]; APOD (IntAct/BioGRID) [PMID 28514442, 33961781]; ARAF (BIND/IntAct/BioGRID/HPRD) [PMID 12620389]; ATN1 (IntAct/BioGRID/HPRD) [PMID 16713569]; ATXN7 (IntAct/BioGRID) [PMID 21078624]; AZGP1 (IntAct/BioGRID) [PMID 28514442, 33961781]; BAG4 (IntAct/BioGRID) [PMID 32296183]; BAG5 (IntAct/BioGRID) [PMID 32296183]; BAG6 (IntAct/BioGRID) [PMID 25416956, 31515488]; BIN2 (IntAct/BioGRID) [PMID 28514442, 33961781]; CACNA1A (IntAct/BioGRID) [PMID 21078624]; CACNA1C (IntAct/BioGRID) [PMID 21653829]; CALR (BioGRID) [PMID 27777122]; CIT (BioGRID) [PMID 31586073]; CLPP (IntAct/BioGRID) [PMID 32296183]; CRTAC1 (IntAct/BioGRID) [PMID 28514442]; CRYBA4 (IntAct/BioGRID) [PMID 25910212]; CUL3 (BioGRID) [PMID 35563538]; CYSRT1 (IntAct/BioGRID) [PMID 32296183]; DDIAS (BioGRID) [PMID 28079882]; DNAJC10 (BioGRID) [PMID 27777122].
EFEMP1 interacts with DSCR9 (IntAct) [PMID 35914814]; DYRK1A (IntAct) [PMID 35914814]; E4F1 (IntAct/BioGRID) [PMID 28514442, 33961781]; EGFL7 (IntAct/BioGRID) [PMID 28514442, 33961781]; ENG (IntAct/BioGRID) [PMID 31540324]; ENO1 (BioGRID) [PMID 22658674]; ERRFI1 (BioGRID) [PMID 20351267]; ESR2 (BioGRID) [PMID 29509190]; FAM110A (IntAct/BioGRID) [PMID 32296183]; FBLN1 (IntAct/BioGRID) [PMID 28514442, 33961781]; FBLN2 (BioGRID) [PMID 33961781]; GFI1B (IntAct/BioGRID/HPRD) [PMID 16713569]; GLI4 (BioGRID) [PMID 33961781]; GPX1 (BioGRID) [PMID 33961781]; HOXA1 (IntAct/BioGRID) [PMID 21653829, 32296183]; HSD3B7 (IntAct/BioGRID) [PMID 32296183]; HSP90B1 (BioGRID) [PMID 27777122]; HSPA5 (IntAct/BioGRID) [PMID 27777122, 28514442, 33961781]; HTT (IntAct) [PMID 32814053]; HYOU1 (BioGRID) [PMID 27777122]; IGFBP6 (IntAct/BioGRID) [PMID 32296183]; KHDRBS1 (IntAct/BioGRID) [PMID 21988832, 31413325]; KRTAP19-2 (IntAct/BioGRID) [PMID 32296183]; KRTAP21-2 (IntAct/BioGRID) [PMID 32296183]; KRTAP6-1 (IntAct/BioGRID) [PMID 32296183].
EFEMP1 interacts with LAMB2 (BioGRID) [PMID 27777122]; LCE1C (IntAct/BioGRID) [PMID 32296183]; LCE2C (IntAct/BioGRID) [PMID 32296183]; LCE3A (IntAct/BioGRID) [PMID 32296183]; LCE3D (IntAct/BioGRID) [PMID 32296183]; LTBP1 (IntAct/BioGRID) [PMID 28514442, 33961781]; LTBP3 (BioGRID) [PMID 33961781]; MAGEA3 (BioGRID) [PMID 31267705]; MEOX2 (IntAct/BioGRID) [PMID 25910212, 26871637, 32296183]; MKRN3 (IntAct/BioGRID) [PMID 32296183]; MOV10 (BioGRID) [PMID 22658674]; MSRB3 (IntAct/BioGRID) [PMID 32296183]; NLGN3 (IntAct/BioGRID) [PMID 21653829]; NOS3 (IntAct/BioGRID) [PMID 21163940]; NR4A3 (IntAct/BioGRID) [PMID 32296183]; NUFIP2 (IntAct/BioGRID) [PMID 21653829]; NXF1 (BioGRID) [PMID 22658674]; OCLN (IntAct/BioGRID) [PMID 28514442, 33961781]; OTX1 (IntAct) [PMID 32296183]; P4HA1 (BioGRID) [PMID 27777122]; P4HB (BioGRID) [PMID 27777122]; PDIA3 (IntAct/BioGRID) [PMID 17170699, 27777122]; PDIA4 (BioGRID) [PMID 27777122]; PDIA6 (BioGRID) [PMID 27777122]; POLR3C (IntAct/BioGRID) [PMID 28514442, 33961781].
EFEMP1 interacts with POLR3G (IntAct/BioGRID) [PMID 28514442, 33961781]; PPIB (BioGRID) [PMID 27777122]; PROP1 (IntAct) [PMID 23732115]; PUM1 (BioGRID) [PMID 33961781]; RAF1 (BIND/IntAct/HPRD) [PMID 12620389]; RCN1 (BioGRID) [PMID 27777122]; RERE (IntAct/BioGRID/HPRD) [PMID 16713569]; RIC8A (IntAct/BioGRID) [PMID 25416956, 29892012, 31515488]; SDF2L1 (BioGRID) [PMID 27777122]; SERPINH1 (BioGRID) [PMID 27777122]; SGTA (IntAct/BioGRID/HPRD) [PMID 16189514, 21516116, 25416956, 25910212, 26871637, 31515488 and 1 more]; SHANK3 (IntAct/BioGRID) [PMID 21653829]; SHMT2 (BioGRID) [PMID 22658674]; SLPI (IntAct/BioGRID) [PMID 32296183]; SMAD4 (BIND) [PMID 15231748]; SOCS6 (BioGRID) [PMID 21988832]; TFAP2C (IntAct) [PMID 24835590]; TGFB1 (BioGRID) [PMID 33961781]; TGFB2 (BioGRID) [PMID 27777122]; TGOLN2 (BioGRID) [PMID 35696571]; TIMP3 (HPRD) [PMID 15123717]; TMEM106B (BioGRID) [PMID 33545068]; TMSB10 (BioGRID) [PMID 33961781]; TNIP1 (BioGRID) [PMID 21988832]; TRAF2 (IntAct/BioGRID) [PMID 25416956, 25910212, 26871637, 32296183].
EFEMP1 interacts with TRIM25 (BioGRID) [PMID 29117863]; TXNDC5 (BioGRID) [PMID 25416956, 27777122]; UBQLN2 (IntAct/BioGRID) [PMID 32296183]; UGGT1 (BioGRID) [PMID 27777122]; ZBTB9 (IntAct/BioGRID) [PMID 28514442, 33961781]; ZNF136 (IntAct/BioGRID) [PMID 28514442, 33961781]; ZNF316 (IntAct/BioGRID) [PMID 28514442, 33961781]; ZNF324 (IntAct/BioGRID) [PMID 28514442, 33961781]; ZNF358 (IntAct/BioGRID) [PMID 28514442, 33961781]; ZNF398 (IntAct/BioGRID) [PMID 28514442, 33961781]; ZNF408 (IntAct/BioGRID) [PMID 28514442, 33961781]; ZNF444 (IntAct/BioGRID) [PMID 28514442, 33961781]; ZNF460 (IntAct/BioGRID) [PMID 28514442, 33961781]; ZNF627 (IntAct/BioGRID) [PMID 28514442, 33961781]; ZNF628 (IntAct/BioGRID) [PMID 28514442, 33961781]; ZNF646 (IntAct/BioGRID) [PMID 28514442, 33961781]; ZNF669 (IntAct/BioGRID) [PMID 28514442, 33961781]; ZNF696 (IntAct/BioGRID) [PMID 28514442, 33961781]; ZNF747 (IntAct/BioGRID) [PMID 28514442, 33961781]; ZNF768 (IntAct/BioGRID) [PMID 28514442, 33961781]; ZNF778 (BioGRID) [PMID 33961781]; ZNF791 (IntAct/BioGRID) [PMID 28514442, 33961781]; ZSCAN21 (IntAct/BioGRID) [PMID 28514442, 33961781].